Curated Gene Ontology annotations of one organism
Evidence codes: EXP inferred from experiment

cytoplasm (cellular component, GO:0005737)
- spt (Serine palmitoyltransferase): located in, EXP PMID:17557831

extracellular region (cellular component, GO:0005576)
- Q9ZG90 (Keratan-sulfate endo-1,4-beta-galactosidase): located in, EXP PMID:9831650

plasma membrane (cellular component, GO:0005886)
- spt: located in, EXP PMID:17557831

keratan-sulfate endo-1,4-beta-galactosidase activity (molecular function, GO:0033930)
- Q9ZG90: enables, EXP PMID:3096984; enables, EXP PMID:9831650

serine C-palmitoyltransferase activity (molecular function, GO:0004758)
- spt: enables, EXP PMID:17557831

Organism: Sphingobacterium multivorum
